Organism: Homo sapiens
Source: Harmonizome dataset DGIdb Drug Targets 2026
Set type: drug
Association: protein-drug associations by data aggregation and curation
Measurement: association by data aggregation

Genes (18):
GAL, IRS1, TH, CCN2, GFAP, MAPK3, BIRC5, IL2, BAX, SLC2A4, NOS1, ABCG2, PIK3CB, G6PD, TARDBP, PIK3CA, AR, CYP3A4

Gene set: PRASTERONE
Link: https://dgidb.org/results?searchType=drug&searchTerms=PRASTERONE
